# PMC9528698-NIHMS1835045-supplement-Supp Table 50.Xlsx-Control TTN-Gene TTN

Organism: Homo sapiens
Source: Enrichr library Rummagene kinases
Set type: gene sets mined from supplementary tables of open-access papers
Resource: https://rummagene.com/

Genes (10):
APOD, BRDT, C7, CFD, G0S2, GRXCR2, PLA2G2A, TNC, TOP2A, WDR62

Study: PMC9528698
